# DNA Damage Checkpoint Signaling (GO:0000077)

Organism: Homo sapiens
Source: Enrichr library GO Biological Process 2026
Set type: genes annotated to a Gene Ontology biological process
Resource: http://www.geneontology.org/

Genes (37):
CHEK1 UFL1 CHEK2 RAD1 CDC5L BRIP1 MAP3K20 HINFP NBN E2F1 ATRIP DOT1L FBXO6 CEP63 ERCC6 ATM RHNO1 CLSPN PARP9 STK33 USP28 HUS1 GNB1L PRPF19 H2AX
TIPRL STK38 DTX3L RAD9A CLOCK TOPBP1 RPA4 INTS7 TP53BP1 DONSON LYN ATR
